regulation of protein transport
Homo sapiens, Harmonizome dataset GO Biological Process Annotations 2025

Any process that modulates the frequency, rate or extent of the directed movement of a protein into, out of or within a cell, or between cells, by means of some agent such as a transporter or pore. (Gene Ontology, GO_0051223)

Link: http://amigo.geneontology.org/amigo/term/GO:0051223
Set type: biological process
Association: gene-biological process associations from curated gene annotations
Measurement: association by literature curation

Genes (26):
- ARFIP1 (ARF interacting protein 1)
- ATP13A2 (ATPase cation transporting 13A2)
- CHORDC1 (cysteine and histidine rich domain containing 1)
- DNAJA1 (DnaJ heat shock protein family (Hsp40) member A1)
- DNAJC1 (DnaJ heat shock protein family (Hsp40) member C1)
- GAPVD1 (GTPase activating protein and VPS9 domains 1)
- HSPA8 (heat shock protein family A (Hsp70) member 8)
- INS (insulin)
- NDEL1 (nudE neurodevelopment protein 1 like 1)
- NDFIP1 (Nedd4 family interacting protein 1)
- NDFIP2 (Nedd4 family interacting protein 2)
- P3H1 (prolyl 3-hydroxylase 1)
- PPM1F (protein phosphatase, Mg2+/Mn2+ dependent 1F)
- PTPN1 (protein tyrosine phosphatase non-receptor type 1)
- RHBDF1 (rhomboid 5 homolog 1)
- RHBDF2 (rhomboid 5 homolog 2)
- SAA2 (serum amyloid A2)
- SCFD1 (sec1 family domain containing 1)
- SEPTIN8 (septin 8)
- SH3TC2 (SH3 domain and tetratricopeptide repeats 2)
- SIRT6 (sirtuin 6)
- SNX12 (sorting nexin 12)
- SNX3 (sorting nexin 3)
- TNF (tumor necrosis factor)
- TOX4 (TOX high mobility group box family member 4)
- WWP2 (WW domain containing E3 ubiquitin protein ligase 2)
